Disease: agammaglobulinemia 2
Species: Mus musculus
Database: Alliance of Genome Resources disease annotations
Description: An agammaglobulinemia that has material basis in homozygous or compound heterozygous mutation in the immunoglobulin lambda-like-1 gene (IGLL1) on chromosome 22q11.
Identifier: DOID:0081135
Synonyms: Agammaglobulinemia 2, Autosomal Recessive; AGAMMAGLOBULINEMIA, AUTOSOMAL RECESSIVE, DUE TO IGLL1 DEFECT; AGM2
Parent terms: is a autosomal recessive disease; is a agammaglobulinemia
Evidence codes: IEA electronic annotation

Associated genes (1):
- Igll1 (immunoglobulin lambda-like polypeptide 1): implicated via orthology, IEA based on IGLL1 (Hsa)
